# retinal cell cancer

Organism: Homo sapiens
Source: Harmonizome dataset DISEASES Text-mining Gene-Disease Association Evidence Scores
Set type: disease
Association: gene-disease associations from automated text-mining of biomedical literature
Measurement: association by text-mining

A malignant neoplasm that derives_from the retina. (Human Disease Ontology, DOID_771)

Genes (609):
RB1, CDK4, CDK2, CCND1, TP53, CDKN2A, CDKN1A, CDK6, E2F4, RBL2, CDKN1B, E2F3, ESD, E2F1, CCND3, MDM2, CDK1, TICAM2, CCND2, PCNA, E2F5, RBBP4, AKT1, MYBL2, CDC25A,
TGFB1, ID2, HRAS, HDAC1, FOS, AK6, RCC1, SKP2, CASP3, JUN, MYC, MYOD1, PARP1, CCNB1, BDP1, BAX, H3-3B, H3-3A, H3-7, CDK7, HDAC9, SMARCA4, CDK9, PTPA, KDM5A,
CDKN2C, ESCO2, E2F6, CCNE1, CDKN2D, CIB1, PSMD10, ENO2, SAG, ESR1, ARID4A, MYCN, SMARCA2, CCNA2, DHFR, GTF2B, CHKA, CDKN1C, KIF14, PTEN, PPP1CA, LGALS4, EGFR, MYOG, MCM7,
HBP1, VSX2, RBP3, CHEK1, E2F7, CDC6, EP400, RFC5, AHR, CDK5, DEK, RFC3, GLB1, BIRC5, TRRAP, CCNE2, RFC4, TEN1, RBAK, ATM, MDM4, MTOR, SUV39H1, DNMT1, GABPB1,
H4C8, H4C15, H4C3, H4C11, H4C12, H4C4, H4C9, H4C6, H4C1, H4C2, H4C5, H4C14, RPS6KB1, H4C13, H4C16, ERBB2, MAPK3, BCL2L1, RBL1, LIN9, ZHX2, E2F8, SMYD2, KRAS, TRIP11,
CCNH, SRC, RFC1, YY1, CRYAA, LIN54, GSTA3, KIF13A, DDX1, GSTA2, PPARG, GSTA4, RBBP9, RPL34, GSTA1, SPHAR, RBBP6, GSK3B, CDKN2B, AR, BRCA1, CDH1, DGKZ, IGF1, TBP,
LIN52, PRDM2, UHRF1, NGF, XPO1, TCF3, LMNA, PHB1, SP1, CDC25C, MKI67, CRX, NRAS, GADD45A, PIK3R3, CCNDBP1, TERT, ID1, MORF4, RFC2, BRCA2, NCAPD3, USP4, CCNT2, MCM2,
CDH11, KAT2B, SAP30, FGF2, CASP8, TFDP1, THOC1, H2AX, MRFAP1, GRWD1, PRKN, ERBB3, WT1, HSPA8, CDT1, TAF8, SNW1, KDM6A, BCL2, DNTT, DNMT3B, EIF4EBP1, ZNF266, SYP, SMARCB1,
CR1, PPP2CA, TYMS, FGF1, MYB, ECT2, STAT3, TNS1, AURKB, PAX6, BANF1, NDN, INSM1, ANP32A, SMARCA1, SMYD1, RHO, CSNK2A1, CCNC, CREBBP, OR2AG1, HDAC2, EPCAM, CUL7, RBBP8,
UBTF, CD34, SERPINB2, CSN1S1, MYF5, CASP9, PPM1D, ATF7, IL3, HSP90AA1, LIN37, UBR4, BMI1, XIAP, ANXA5, MECOM, APAF1, CREB1, ACTB, DDX47, RB1CC1, ABCG2, RECQL4, NUFIP1, HDAC3,
CTCF, MYCL, KLHL26, PIERCE1, SMYD5, FBXL16, PRB1, TGFB2, MED4, MYH10, EFNA5, MEN1, ODC1, TRIM24, NOTCH1, BBOX1, SYK, CCNG1, PPP5C, CUL1, SIN3B, E4F1, PPP1R26, FBXW8, PPP2CB,
HIF1A, PPP6C, NRL, ZNF226, PTGS2, UBE3A, PGR, BCL2L11, ACTG1, LIMD1, PLK1, KPNA7, SERTAD1, EZH2, TFDP2, PPP1CB, BCOR, PPP3CC, CEP350, PPP3CB, CEBPD, FNBP1, PPP1CC, C17orf75, PCDHA2,
MCM6, FASN, IL6, PPP3CA, PPEF1, ZNF354A, SMYD3, CEBPB, RUNX2, INS, PRMT5, MAPK9, CUL2, ZNF222, MIB1, VEGFA, STAT1, CDC20, GFAP, CDCA4, CD44, VDR, MAPK14, KIF20A, RNF175,
NF1, ZER1, RAC3, APC, NUCLEOLIN, ZBTB5, IGFBP7, RAC1, PDE6G, FKBP1A, SMAD2, MAP2, SKP1, ORC2, RHAG, MIR17, RASSF1, HELLS, MAPK8, GTF2I, ANAPC2, MCM3, CASP7, IGF1R, MYEF2,
PCDH8, ABCF3, RLBP1, DISP2, CDC37, CALM3, CALM2, RPS6, RET, HMGA1, SNAPC1, TEP1, CALM1, SMARCC1, TFDP3, RACGAP1, CDC45, CTCFL, LRIG2, VPS39, FHDC1, CDKN2AIP, KDM5B, CENPF, PTER,
PPP4C, RACK1, B3GAT1, PLXNB2, MNX1, IRS1, SIRT1, CDH13, FRK, TIAM1, YIPF1, DISP3, LTF, PDGFB, TP53RK, CD99, MRTFA, COX5A, IFNA1, FOXM1, PRC1, RBPJ, ID3, DYRK1A, NGFR,
SLC4A1AP, FNBP4, EVPL, JUND, ANK1, DRAM1, PCGF2, NFX1, IL2, TOP1, KATNA1, PPP1R1C, SMPD3, MYBL1, GMNN, NUMA1, AIFM1, EGR1, GRAP2, CSN2, CSF1R, RARB, SMAD7, SSBP3, GADD45G,
CDKN3, BMP2, ELK1, H3C15, H3C13, H3C14, FGF7, MMP2, IGF2, SPI1, RPA2, BCL3, E2F2, GDI2, FN1, SMC1B, NCAM1, ATF2, ITGAM, IVL, GTF2F1, UCP1, ELF1, FHIT, FOXK1,
PTCH1, KLF10, ANP32D, CIITA, NANOG, DIAPH1, RNF123, BRWD1, TP73, CDX1, CNST, FOXP2, FRS2, LMO2, RNF40, RXRA, H2BC26, MAX, DLG2, H2BC18, CDC27, CAST, TOB1, H2BC1, C1QBP,
H2BC5, H2BC9, BHLHE23, ZFPM1, GTF3C1, FGFR3, CDC25B, MITF, CGRRF1, ABCE1, TRIM15, CCNT1, SMAD3, FBXW7, H2BC4, H2BC7, PAX2, DNAJB1, COPS5, TRIM10, BAZ1A, REXO4, ESR2, RBP1, DCAF7,
PURB, TSC22D3, CDK18, MAP4, GRID2IP, PIK3CA, CDH2, NIM1K, ANP32CP, APRT, FGF3, TGFBR2, BTAF1, RCN2, IGF2R, DNAH8, RCBTB2, STC1, PPP1R9B, SLC5A6, ACACB, CD40LG, STAG3, EMD, KDM6B,
DUSP26, NPM1, ABCF1, DICER1, IKBKG, ABCC4, MET, BRD2, FASLG, THAP1, ABCC1, CD82, OIP5, CCNA1, CARD17P, CRHR1, HDAC7, RPL11, PSMD14, MIER1, DNMT3A, HSPA4, ARID4B, CDK8, MPRIP,
TRIM26, FOXK2, KAT5, PCGF1, NCOR1, USP39, NUP153, SNIP1, TFAP2B, SMAD4, CFAP20, DISP1, HMGA2, ID4, OSM, OGFR, ZBTB7A, CDC42, HLA-G, SRGAP1, RASSF8, AURKA, KPNA2, BHLHE40, CAT,
TOPBP1, OTX2, GREM2, PIDD1, ERAS, STK11, ASS1, PVALB, MLX, ASPN, NDP, BPIFA1, PER3, MMD, NDUFS3, LCK, ABCC2, SCN10A, ARHGAP32, PER2, MSH2, KRT18, CHGA, XPA, PER1,
MAOA, FGD1, MLH1, SMUG1, SRY, NME4, NME3, TSC2, FGFR2
